# extrinsic allergic alveolitis

Organism: Mus musculus
Source: Rat Genome Database disease ontology annotations
Evidence codes: IEP expression pattern; IMP mutant phenotype; ISO sequence orthology

An interstitial lung disease involving inflammation of alveoli and smallest airways (bronchioles) of the lung caused by an allergic reaction to inhaled organic dusts containing microorganisms or proteins, and chemicals. Symptoms include chills, cough, fever, malaise, shortness of breath, loss of appetite and weight loss.

Genes annotated directly (29):
- Ace (angiotensin I converting enzyme): ISO PMID:19218674
- Ccl5 (C-C motif chemokine ligand 5): IEP PMID:16387809; ISO PMID:10384061
- Ccl7 (C-C motif chemokine ligand 7): IEP PMID:20027288
- Ccr3 (C-C motif chemokine receptor 3): ISO PMID:19842835
- Cd86 (CD86 antigen): IEP PMID:19282343
- Cxcl10 (C-X-C motif chemokine ligand 10): IEP PMID:14991597; ISO PMID:15725351
- Cxcl11 (chemokine (C-X-C motif) ligand 11): IEP PMID:14991597
- Cxcl9 (C-X-C motif chemokine ligand 9): IEP PMID:14991597; ISO PMID:15725351
- Cxcr3 (C-X-C motif chemokine receptor 3): IEP PMID:14991597; ISO PMID:19842835
- Cyp2e1 (cytochrome P450, family 2, subfamily e, polypeptide 1): ISO PMID:20514434
- Il13 (interleukin 13): IEP PMID:20861649; ISO PMID:9916735
- Il17a (interleukin 17A): IMP PMID:19151189; IMP PMID:20421647
- Il17ra (interleukin 17 receptor A): IMP PMID:19414809
- Il1a (interleukin 1 alpha): IEP PMID:10882225
- Il1b (interleukin 1 beta): ISO PMID:1519663 | disease progression, ISO PMID:19556641
- Il5 (interleukin 5): IEP PMID:19151189
- Nos2 (nitric oxide synthase 2, inducible): ISO PMID:11789718
- Sftpa1 (surfactant associated protein A1): ISO PMID:10543276
- Sod2 (superoxide dismutase 2, mitochondrial): ISO from CTD PMID:10673208
- Tap1 (transporter 1, ATP-binding cassette, sub-family B (MDR/TAP)): susceptibility, ISO PMID:18342853
- Tlr2 (toll-like receptor 2): IEP PMID:25834936
- Tlr4 (toll-like receptor 4): IEP PMID:25834936
- Tlr6 (toll-like receptor 6): IMP PMID:20070409
- Tlr8 (toll-like receptor 8): IEP PMID:25834936
- Tnc (tenascin C): ISO PMID:9780295
- Tnf (tumor necrosis factor): IEP PMID:10882225; ISO PMID:15653992
- Tnfrsf1a (tumor necrosis factor receptor superfamily, member 1a): ISO PMID:15929959
- Tnfrsf1b (tumor necrosis factor receptor superfamily, member 1b): ISO PMID:15929959
- Vegfa (vascular endothelial growth factor A): ISO PMID:15764076

Further genes annotated to more specific terms (5):
- Pnpla6 (patatin-like phospholipase domain containing 6)
- Il10 (interleukin 10)
- Muc1 (mucin 1, transmembrane)
- Il17f (interleukin 17F)
- Il12b (interleukin 12b)

Identifier: DOID:841
Synonyms: extrinsic allergic alveolitides; hypersensitivity pneumonitides; hypersensitivity pneumonitis
Parent terms: is a respiratory allergy; is a interstitial lung disease
Child terms with annotated genes: bird fancier's lung (5); farmer's lung (2); sick building syndrome (1)
